Phenotype: decreased placenta weight
Species: Rattus norvegicus
Database: Rat Genome Database, Mammalian Phenotype annotations
Description: reduction in the weight of the organ of metabolic interchange between fetus and mother
Identifier: MP:0004921
Synonyms: reduced placenta weight
Parent terms: is a abnormal placenta weight; is a small placenta

Genes whose perturbation gives this phenotype (1):
- Akt1 (AKT serine/threonine kinase 1): PMID:36607602
